# RPL5

Organism: Homo sapiens
Source: Enrichr library huMAP
Set type: proteins that physically interact with the named protein or belong to its complex
Resource: http://proteincomplexes.org/

Genes (137):
RPL34, HNRNPU, RPS26, EBNA1BP2, EEF1B2, RPS15, RPL26L1, RPLP1, MTHFD1, RPL18A, SLC25A3, H1-5, ATP5F1C, RPS15A, RBM34, RPL7A, EIF2S1, TSR1, RRP15, G3BP1, TUFM, RPS7, RPL31, RPLP2, RPL9,
RPL19, RPS3, CANX, RPS18, RPS13, RIOX2, NPM3, NOP58, RPS11, H1-2, RPL22, RPS23, NPM1, EEF1G, RPL35A, H1-3, RPL10A, RPL10, RPSA, H1-4, NSUN2, RPS8, CALR, RPL22L1, RPL38,
RPL8, DUSP18, SND1, RPL3L, IGF2BP1, RPL18, RPL3, HSP90AA1, SUPT16H, RPL12, RPLP0, DIMT1, SLC25A6, NAP1L1, RPS10, RPL13, RPL23A, RPL36, RPL28, FAU, HNRNPC, RPL27A, RPS12, PUM3, RPF2,
SSB, RPS16, RPL11, RPL26, PWP1, EIF3B, RPL30, NUCLEOLIN, PABPC1, SLC25A5, SRPK1, RPL35, MYH7B, RPS19, YBX1, RPL39, NOLC1, ZNF622, RPS2, RPL23, RPS9, HADHA, RPS21, RPL14, RPL4,
RPS6, RPS20, RACK1, RPL36AL, RPL7, EEF2, RPL6, MEPCE, RPL37A, RPS5, RPS27, SERBP1, NAT10, H1-1, RPL27, EEF1A1, RPL13A, RPS3A, RPL15, UBA52, IGF2BP3, RPS25, BTF3, PA2G4, RPL10L,
RPS4X, RPS27A, PES1, SRP14, EIF1AX, RPL37, EIF5B, RPL21, FBL, RPS14, RPL24, RPL32
